Relations of Saccharomyces cerevisiae MPC2 in curated interaction databases, through Pathway Commons

MPC2 interacts with CCR4 (BioGRID) [PMID 29158339]; COX20 (BioGRID) [PMID 27550809]; MPC1 (IntAct/BioGRID) [PMID 22628554, 22628558, 24244496, 25672363]; NAB2 (BioGRID) [PMID 19840948]; NDE1 (IntAct/BioGRID) [PMID 22628558]; SSA1 (IntAct) [PMID 19536198]; SSA2 (IntAct) [PMID 19536198].
MPC2 is in a complex with MPC1 (IntAct) [PMID 14681455, 22628554, 22628558, 25672363].